microRNA set: BH domain binding (GO:0051400)
Species: Mus musculus
Database: miEAA, GO Annotations indirect mature

microRNAs (44):
- mmu-miR-466l-5p
- mmu-miR-767
- mmu-miR-29c-3p
- mmu-miR-1904
- mmu-miR-195a-5p
- mmu-miR-425-5p
- mmu-miR-3971
- mmu-miR-125b-5p
- mmu-miR-466k
- mmu-miR-181a-5p
- mmu-miR-30e-5p
- mmu-miR-340-5p
- mmu-miR-466p-5p
- mmu-miR-429-3p
- mmu-miR-29a-5p
- mmu-miR-17-5p
- mmu-miR-29a-3p
- mmu-miR-466a-5p
- mmu-miR-503-5p
- mmu-miR-449a-5p
- mmu-miR-15a-5p
- mmu-miR-23a-3p
- mmu-miR-499-5p
- mmu-miR-466i-5p
- mmu-miR-669d-5p
- mmu-miR-29b-3p
- mmu-miR-3098-3p
- mmu-miR-204-5p
- mmu-miR-16-5p
- mmu-miR-27a-3p
- mmu-miR-3102-3p
- mmu-miR-466e-5p
- mmu-miR-208b-3p
- mmu-miR-3105-3p
- mmu-miR-466d-5p
- mmu-miR-1251-5p
- mmu-miR-208a-3p
- mmu-miR-210-3p
- mmu-miR-1187
- mmu-miR-34a-5p
- mmu-miR-467a-5p
- mmu-miR-497a-5p
- mmu-miR-344f-3p
- mmu-miR-15b-5p
